innominate artery
Mus musculus, Alliance of Genome Resources curated wild-type expression

Identifier: EMAPA:17615
Parent terms: is a artery
Aspect: anatomical structure

Genes expressed here (7):
- Tacc1 (transforming, acidic coiled-coil containing protein 1): (TS24, immunohistochemistry) PMID:16496324
- Tnfrsf11b (tumor necrosis factor receptor superfamily, member 11b (osteoprotegerin)): (TS23, RNA in situ) PMID:9108485
- Sost (sclerostin): (TS25, RNA in situ) PMID:17195180; (TS23, RNA in situ) PMID:17195180
- Gja5 (gap junction protein, alpha 5): (TS24, RNA in situ) PMID:7771689
- Acta2 (actin alpha 2, smooth muscle, aorta): (TS25, immunohistochemistry) PMID:21948713
- Fgf17 (fibroblast growth factor 17): (TS20, RNA in situ) PMID:10381577
- Glmn (glomulin, FKBP associated protein): (TS22, RNA in situ) PMID:15053987
